# TIMP3

Organism: Homo sapiens
Source: Harmonizome dataset Pathway Commons Protein-Protein Interactions
Set type: interacting protein
Association: protein-protein associations from low-throughput or high-throughput protein-protein interaction data
Measurement: association by data aggregation

TIMP metallopeptidase inhibitor 3. This gene belongs to the TIMP gene family. The proteins encoded by this gene family are inhibitors of the matrix metalloproteinases, a group of peptidases involved in degradation of the extracellular matrix (ECM). Expression of this gene is induced in response to mitogenic stimulation and this netrin domain-containing protein is localized to the ECM. Mutations in this gene have been associated with the autosomal dominant disorder Sorsby's fundus dystrophy. [provided by RefSeq, Jul 2008] (NCBI Entrez Gene Database, 7078)

Genes (10):
- ADAM17 (ADAM metallopeptidase domain 17)
- ADAMTS5 (ADAM metallopeptidase with thrombospondin type 1 motif 5)
- AGTR2 (angiotensin II receptor type 2)
- EFEMP1 (EGF-like fibulin extracellular matrix protein 1)
- KDR (kinase insert domain receptor)
- MMP13 (matrix metallopeptidase 13)
- MMP14 (matrix metallopeptidase 14)
- MMP2 (matrix metallopeptidase 2)
- MMP3 (matrix metallopeptidase 3)
- MMP9 (matrix metallopeptidase 9)

Link: http://www.ncbi.nlm.nih.gov/gene/7078
